# Tcf23

Organism: Mus musculus
Source: miEAA, miRTarBase mature

microRNAs (2):
- mmu-miR-590-3p
- mmu-miR-129-5p
